Organism: Homo sapiens
Source: Enrichr library DSigDB
Set type: genes related to a drug: targets, kinase assay hits, perturbation signatures and literature links
Resource: http://tanlab.ucdenver.edu/DSigDB/DSigDBv1.0/

Genes (13):
ESR1, MDM4, HSPB1, AHR, AR, MDM2, PPP1CA, STK33, MITF, UBE2N, CYP51A1, CYP3A4, CYP19A1

Gene set: oxiconazole TTD 00009973
